Set: GOMF_SIGNALING_ADAPTOR_ACTIVITY
Species: Homo sapiens
Database: MSigDB 2026.2.Hs, GO molecular function
Description: signaling adaptor activity
Exact source: GO:0035591

Members (147):
ABI1 ABI2 ABI3 AIM2 AKAP13 AXIN1 BANK1 BCL10 BEX1 BLNK CAB39 CAPRIN1 CARD10 CARD11 CARD14 CARD9 CD19 CD3E CD3G CDC42SE2 CDH5 CRK CRKL DAB1 DAB2IP
DDX3X DEDD2 DLG4 DLG5 DOK1 DOK2 DOK3 DOK4 DOK5 DOK6 DOK7 DUSP19 FADD FCRL2 FMR1 FRS2 FRS3 GAB1 GAB2 GAB3 GAB4 GIT1 GNB1 GNB2 GNB3
GNB4 GNB5 GNGT1 GPR161 GRAPL GRB10 GRB2 GRIP1 HAX1 HCLS1 HOMER1 HOMER2 IFNAR1 IFNAR2 IKBKG IQGAP1 IRAK1 IRAK1BP1 IRAK2 IRS1 IRS2 IRS4 KHDRBS1 KSR1 KSR2
LAMP2 LAT LDLRAP1 LRRK2 MAGI2 MAP2K1 MAP2K2 MAPK8IP1 MAPK8IP2 MAPK8IP3 MAVS MMS19 MPP7 MROH2B MYD88 NCK1 NCK2 NF2 NLRP1 NLRP3 NLRP6 NOS1AP NUP62 PAG1 PIK3R1
PTPN11 RACK1 RGS14 RIPK1 RIPK2 ROPN1B SARM1 SCRIB SH2B1 SH2B2 SH2B3 SH3RF1 SHANK1 SHANK2 SHANK3 SHB SHC1 SLA2 SOCS2 SOCS6 SOCS7 SORBS1 SPAG9 SPATA2 SQSTM1
STAP1 STAP2 STAT3 STING1 TAX1BP1 TICAM1 TICAM2 TIRAP TRADD TRAF1 TRAF2 TRAF3 TRAF4 TRAF5 TRAF6 TRAT1 WDR59 WWC1 WWC2 WWC3 YWHAE ZDHHC11
